NR5A1 (nuclear receptor subfamily 5 group A member 1)
Homo sapiens, ChEA3, ARCHS4 co-expression library

Content: the 300 genes whose expression follows the factor's most closely across public RNA-seq samples

Co-expressed genes (300):
CYP21A2, CYP11B1, CYP17A1, CYP11A1, STAR, SCARB1, HSD3B2, CIMIP2B, FDX1, SULT2A1, DUSP9, BPIFB2, FDXR, DHCR24, GNRHR, CDY1, PRYP4, XKRY, AHSG, CDY2A, H2BW1, CYP11B2, ITIH2, TBL1YP1, XKRYP7,
MATN3, BPY2, BPY2B, BPY2C, TNXA, MST1P2, APOB, SEMA4G, PRYP3, SERPINA5, INHA, NOTUM, PEG3, HLF, SERPINF2, SP5, SERPIND1, CYP21A1P, GPC3, ITIH3, ASGR1, MC2R, IGF2, COL27A1, DHRS2,
A2M, FGFR4, C2CD2, SERPINA11, CFTRP3, TF, SLC17A9, APOH, ACSL4, DAZ4, GRAMD1B, SCAP, IGFBP1, POR, ARGFX, MGARP, SLC23A2, LDLR, KCNK3, CATSPER4, F5, F2, DQX1, SMARCA1, C2,
CATSPER3, SLC47A1, PROC, AGT, TBX3, ZPBP, FREM1, ASGR2, HYAL1, SHBG, OBSL1, SLC39A14, SEC23A, SERPINA7, C5, MAN1A1, SLC22A31, IGSF1, NOMO2, C4A, ETV4, IL1RAPL2, AGFG2, MST1, TBL1Y,
ALB, TRIM15, CFI, NRK, MRAP, TGFBR3, ALDH3A2, SNTB1, RPS6KA3, MBNL3, ZNF512B, HNF4A, TGIF2LY, RRBP1, SMLR1, SH3BP5, DGKK, ELP1, GPT2, ABCC2, SOHLH1, PCSK6, PCSK9, CT55, RAB17,
C3, RXFP2, ACSS3, SLC26A1, CYP2W1, CCDC183, SMIM10L2A, APOM, SLC12A4, ASPSCR1, SLC13A5, KHNYN, VWCE, FOXO4, LYVE1, SOAT2, TMEM181, MRO, TM9SF4, PCYT2, SERPINA1, CP, GASK1B, HS2ST1, NPC1,
ADGRG6, FREM2, RHOB, CATSPER1, CUL7, ZNF275, MLXIPL, RELN, MCFD2, RBMXP2, SLC16A9, FHL5, ITGA1, NID1, GLUD1, SLC26A6, LSS, LRP5, FABP1, MAGEA9B, SOAT1, TBC1D4, TAB3, C4B_2, PTPRH,
EML4, ACIN1, ADCY10, SNX5, KLHL10, EHBP1, NOP9, ARFGAP1, PAPSS2, RPS4Y2, SLC5A9, MBOAT1, MXRA7, TACR3, PKD1P5, C4B, AS3MT, CRLF1, DHCR7, PIGZ, SLC6A8, H1-0, IL1RAPL1, HS6ST1, HSD11B1,
CYP51A1, SSUH2, HSFY1, PHF10, AOX1, TM7SF2, AJUBA, PRODH2, C20orf204, DYNLL1P5, VIL1, FBXO31, KLB, CCM2L, HMGCR, PLCG1, CD5L, LHCGR, DCAF11, CHDH, LAMB2, ERBB3, P4HB, FARP1, LGR5,
HSFY2, SELENOP, AKAP3, TMEM123, KLHL14, QPRT, EPB41L1, EPHX1, PRKAB2, FMO5, ATRN, UBFD1, AFP, PIWIL1, F11, TSSK4, PAH, FKBP10, AMBP, SSC4D, FGFR3, ALDH4A1, MOGS, LRGUK, ABCC6P1,
ODAM, IGF2R, NOMO1, FRAS1, SQLE, TMEM198, SLC17A2, ALAD, GML, TEX11, PHKA2, GATA6, MVD, ARFGEF2, TGFBR2, DUSP16, NKD1, RHOU, HPN, TCAF1, G6PC1, FTCD, ACSL3, TMEM94, HSPD1,
SEMA3B, RHOXF1, TAF7L, ACADSB, BAG6, SLC39A7, ENTPD6, GJB1, VWA5B2, AXIN2, RNF43, SSTR5, EPS8L2, PLCXD1, PCK2, PDIA6, PEBP1, RTKN, PLBD2, SLC16A3, SRY, ACSS2, KAT2A, TRIM50, SLC38A3
